bronchial
Homo sapiens, Harmonizome dataset GeneRIF Biological Term Annotations

Set type: biological term
Association: gene-biological term associations from literature-supported statements describing functions of genes
Measurement: association by literature curation

Genes (351):
F3, MARCKS, FCGR2A, PDCD1, NPSR1, IL9, CHRNA5, CXCL16, LTB4R, STAT3, IL17RB, RAMP1, MKI67, SNAI1, HGF, COX6C, TGFB1, TAS2R1, ORMDL3, RHBG, CD38, SFTPA1, MAPK3, FOXP3, TP53,
ADA, MIR34A, CCDC38, CYP2C19, COL1A1, DEFB4A, CCL17, CLPTM1L, BDNF, IL1R1, CASP9, NR3C1, C6orf89, PRKCD, ANK3, IL1B, ITGA5, PRKCA, BMPR2, RELA, CCL5, CXCR3, IL5, PIGF, TBX21,
NOS2, PIK3CG, ACTA2, MAPK1, MUC5AC, LEPQTL1, WNT3A, HRH1, ALOX5, IL17A, CYSLTR1, KLF10, ADCY6, IL6, HLA-G, CD44, IL13RA2, CAMP, JUN, ADRA1A, CHRM3, VIP, PLD1, KDR, CRP,
SERPINE1, EGR1, MAPK8, TBXA2R, IL22, PRKCZ, IL10, CCL20, TJP1, RAC1, CDKN2A, ESR1, CYP3A4, DNMT1, SPINT1, SLC35D2, TXN, ARHGEF18, CXCR2, VCAM1, CEBPA, PTGDR, HSPB1, CAT, CTNND1,
ERCC5, AKR1C2, RPS6KB1, CXCL10, PRL, CASP3, ADAM33, CCND1, S100A8, CD14, CXCL1, TGM1, FABP5, CXCL8, RARB, BDKRB1, NLRC5, NME9, PIGR, ATF4, HIF1A, S100A9, IL32, HSPA4, NOD1,
IFNB1, RPS6KA3, CCL22, PTPRD, TLR3, XDH, SPDEF, PRDX1, TNFAIP6, MIR27A, GCLC, MAP2K4, IL4, SCNN1G, CTSD, ATF6, SCGB3A2, CYBA, ALOX5AP, IL27, EHF, SLPI, ALB, CEBPB, SMAD2,
SPP1, P2RY6, SUMF2, EDN1, MIR146A, SCNN1A, CD69, CCL24, TP63, INS, ABCC1, CHGA, ADORA2A, H4C16, CFTR, NGF, ALOX12, SPTBN2, DDR1, PTGS2, ADCY4, CD40LG, CDH1, NOD2, SLC18A1,
SCNN1B, BCL2, F2RL1, ADORA2B, CTNNB1, MAGED2, IL36G, LTB4R2, CYP1A2, ELAVL1, MUC16, AKAP9, HLA-DQA1, MIR145, CAV1, CCL26, GREM1, SLC2A1, FN1, CHRNB1, SFTPD, TLR4, OAS1, SLC26A9, ATF2,
AKR1C1, STAT6, NFKB1, ADD1, MAPK14, ARSB, TAC1, CDKN1A, F10, WT1, MAF, KLRK1, SERPINA3, CYP27B1, EGFR, MDM2, C3, CYP2A13, GSDMB, STAT1, PTGDR2, CSF2, RHOA, BAX, TNFSF14,
CSF3, CRLF2, IRF1, PRKCE, SLC22A5, ARG2, E2F1, NTF4, ADAM12, TFDP2, IL19, LTC4S, IL9R, AKT1, PCDH1, IL4R, PRSS8, SHOX2, AGER, CCL2, MIR126, RIGI, IL13RA1, MIR223, YY1,
TPT1, SOD1, TERT, CKB, WFDC2, CARD10, MICA, CXCL5, TXN2, TMPRSS11D, DAP3, MIR4276, APOL2, TSLP, ICAM1, IL18, IL13, PDCD4, MMP7, NTF3, GRPR, MIR155, CMA1, CXCL11, COMMD1,
MMP12, CCL1, KRAS, TNFRSF4, SS18, MUC5B, CCR3, SMAD3, JAK1, RPS6KA1, KITLG, MMP9, HBEGF, IL2, GSTP1, IFNG, ALOX15, TLR2, PARP1, LAPTM4B, NFE2L2, BPIFA1, ADCY2, SCGB1A1, ICAM2,
HMGB1, ADIPOQ, RHCG, TGFBI, SLC22A4, GSTT1, AREG, SOX2, S100A2, PPP1R14A, ERBB2, LGALS7, IQGAP1, MID1, HLA-DRB1, PRDX3, CCL11, GSTM1, CHI3L1, IL33, ADRB2, WNT7A, GATA3, MIR506, ETS1,
CASP10, PRDX2, ABCG2, MTHFR, SOD2, TNFSF4, PTGER4, CLEC7A, BDKRB2, APOA1, DUOX1, TOB1, TNF, VEGFA, MIR494, SOCS5, TRPV1, HLA-DQB1, ACE, TGFB2, NLRP3, STK11, IFNAR1, IL25, TMTC3,
WNT4
